Organism: Homo sapiens
Source: miEAA, MNDR precursor

microRNAs (139):
hsa-mir-376a-1, hsa-let-7a-1, hsa-mir-19b-1, hsa-mir-138-1, hsa-mir-512-2, hsa-let-7f-2, hsa-mir-105-1, hsa-mir-550a-3, hsa-mir-199a-1, hsa-mir-1302-5, hsa-mir-1233-1, hsa-mir-7-2, hsa-mir-1-1, hsa-mir-151a, hsa-mir-9-1, hsa-mir-1302-4, hsa-mir-521-2, hsa-mir-941-1, hsa-mir-548d-1, hsa-mir-526a-2, hsa-mir-138-2, hsa-mir-16-2, hsa-mir-378d-2, hsa-mir-129-2, hsa-mir-518a-2,
hsa-mir-519a-2, hsa-mir-30c-1, hsa-mir-128-1, hsa-mir-181a-1, hsa-mir-514a-2, hsa-mir-548a-1, hsa-mir-516a-1, hsa-mir-128-2, hsa-mir-550a-1, hsa-mir-516a-2, hsa-mir-9-3, hsa-mir-376a-2, hsa-mir-509-3, hsa-mir-320c-1, hsa-mir-29b-2, hsa-mir-1302-8, hsa-mir-181b-1, hsa-mir-521-1, hsa-mir-196a-2, hsa-mir-199a-2, hsa-mir-512-1, hsa-let-7a-2, hsa-mir-101-1, hsa-mir-519a-1, hsa-mir-515-1,
hsa-mir-124-3, hsa-mir-92a-1, hsa-mir-1302-6, hsa-mir-515-2, hsa-mir-1302-2, hsa-mir-550b-1, hsa-mir-663a, hsa-mir-1285-2, hsa-mir-329-2, hsa-mir-218-1, hsa-mir-7-1, hsa-mir-451a, hsa-mir-516b-2, hsa-mir-1302-1, hsa-mir-664a, hsa-mir-518a-1, hsa-mir-92a-2, hsa-mir-371a, hsa-mir-1233-2, hsa-mir-320c-2, hsa-mir-19b-2, hsa-mir-320b-1, hsa-mir-450a-2, hsa-mir-550a-2, hsa-mir-9-2,
hsa-mir-513a-2, hsa-mir-514a-1, hsa-mir-29b-1, hsa-mir-30c-2, hsa-mir-3130-2, hsa-mir-548a-2, hsa-mir-1184-1, hsa-mir-196a-1, hsa-mir-941-3, hsa-mir-153-1, hsa-mir-26a-2, hsa-mir-24-1, hsa-mir-181b-2, hsa-mir-1-2, hsa-let-7a-3, hsa-mir-7-3, hsa-mir-124-1, hsa-mir-135a-1, hsa-mir-194-2, hsa-mir-1972-1, hsa-let-7f-1, hsa-mir-133a-2, hsa-mir-1285-1, hsa-mir-320d-1, hsa-mir-103a-2,
hsa-mir-24-2, hsa-mir-548d-2, hsa-mir-486-1, hsa-mir-320b-2, hsa-mir-378d-1, hsa-mir-329-1, hsa-mir-1302-7, hsa-mir-1302-3, hsa-mir-3179-2, hsa-mir-129-1, hsa-mir-26a-1, hsa-mir-514a-3, hsa-mir-103a-1, hsa-mir-105-2, hsa-mir-133a-1, hsa-mir-194-1, hsa-mir-218-2, hsa-mir-513a-1, hsa-mir-103b-2, hsa-mir-203a, hsa-mir-181a-2, hsa-mir-124-2, hsa-mir-16-1, hsa-mir-509-1, hsa-mir-3130-1,
hsa-mir-550b-2, hsa-mir-526a-1, hsa-mir-153-2, hsa-mir-548a-3, hsa-mir-103b-1, hsa-mir-101-2, hsa-mir-320d-2, hsa-mir-3179-3, hsa-mir-3179-1, hsa-mir-450a-1, hsa-mir-516b-1, hsa-mir-941-4, hsa-mir-509-2, hsa-mir-135a-2

microRNA set: Nevus Pigmented
